Disease: acquired thrombocytopenia
Species: Danio rerio
Database: Alliance of Genome Resources disease annotations
Identifier: DOID:11126
Synonyms: secondary thrombocytopenia
Parent terms: is a thrombocytopenia
Evidence codes: IEA electronic annotation

Associated genes (9):
- pecam1a (platelet and endothelial cell adhesion molecule 1a): implicated via orthology, IEA based on PECAM1 (Hsa)
- gstm.2 (glutathione S-transferase mu tandem duplicate 2): implicated via orthology, IEA based on GSTM1 (Hsa)
- abcc2 (ATP binding cassette subfamily C member 2): implicated via orthology, IEA based on ABCC2 (Hsa)
- gstm.1 (glutathione S-transferase mu, tandem duplicate 1): implicated via orthology, IEA based on GSTM1 (Hsa)
- il10 (interleukin 10): implicated via orthology, IEA based on IL10 (Hsa)
- dpyda (dihydropyrimidine dehydrogenase a): implicated via orthology, IEA based on DPYD (Hsa)
- il1b (interleukin 1, beta): implicated via orthology, IEA based on IL1B (Hsa)
- pecam1b (platelet and endothelial cell adhesion molecule 1b): implicated via orthology, IEA based on PECAM1 (Hsa)
- dpydb (dihydropyrimidine dehydrogenase b): implicated via orthology, IEA based on DPYD (Hsa)
